# oligopeptidase

Organism: Homo sapiens
Source: Harmonizome dataset GeneRIF Biological Term Annotations
Set type: biological term
Association: gene-biological term associations from literature-supported statements describing functions of genes
Measurement: association by literature curation

Genes (10):
A2M, APP, FAP, GAPDH, MAPT, NLN, PREP, PREPL, SNCA, THOP1
